panniculitis
Rattus norvegicus, Rat Genome Database disease ontology annotations

A skin disease that is characterized by inflammation of subcutaneous adipose tissue.

Identifier: DOID:1526
Synonyms: Cold Panniculitides; cold panniculitis; panniculitides; subacute nodular migratory panniculitis
Parent terms: is a dermatomyositis; is a fibromyalgia
Child terms with annotated genes: autoinflammation, panniculitis, and dermatosis syndrome (1); subcutaneous panniculitis-like T-cell lymphoma (1); erythema nodosum (9); nodular nonsuppurative panniculitis (1)
Evidence codes: ISO sequence orthology

Genes annotated directly (2):
- Ikbkg (inhibitor of nuclear factor kappa B kinase regulatory subunit gamma): ISO from ClinVar PMID:25741868
- Dock11 (dedicator of cytokinesis 11): ISO from ClinVar

Further genes annotated to more specific terms (12):
C3 Cfb Gstm1 Havcr2 Lta Otulin Psmb8 RT1-CE13 Serpina1 Tnf Tnfrsf13b Vdr
